Organism: Mus musculus
Source: MSigDB 2026.2.Mm, GO biological process

Members (9):
Klf4, Map2k5, Oas1a, Oas1c, Oas1d, Oas1e, Oas1f, Oas1h, Oas3

Gene list: GOBP_NEGATIVE_REGULATION_OF_CHEMOKINE_C_X_C_MOTIF_LIGAND_2_PRODUCTION
negative regulation of chemokine (C-X-C motif) ligand 2 production
Exact source: GO:2000342
